ZNF703 (zinc finger protein 703)
Homo sapiens, ChEA3, ARCHS4 co-expression library

Content: the 300 genes whose expression follows the factor's most closely across public RNA-seq samples

Co-expressed genes (300):
FOXC1, ZNF503, MAZ, HOXD13, ZNF768, IRF2BP1, IRS4, ZNF598, FBRSL1, SCAF1, PRRC2A, SCRIB, FBXL19, CENPB, SRCAP, PRR12, AKT1S1, SLC2A4RG, RNF40, DVL1, CSNK1E, TAOK2, HNRNPUL1, SETD1A, ZNF865,
MTA1, HCFC1, ZNF282, CDC42EP1, HOXA11, HOXC4, NACC1, SF3A2, ZNF512B, AMOT, CLUH, ERF, IRAK1, CHERP, INTS1, KLHL15, ANKRD52, RAI1, GIPC1, U2AF2, KDM5C, FBRS, TNRC18, WIZ, MBD3,
CDK16, CDT1, CAPN15, CARM1, UBE2M, LRP3, INPPL1, ARHGDIA, ATN1, HNRNPL, PIK3R2, LMNB2, BTBD2, TELO2, PCNX3, NCOR2, PRRC2B, HOXB6, PRKCSH, ZNF777, RNF187, REPIN1, CEP170B, STRN4, EEF2,
PAK4, TMEM259, SKI, SMG5, SLC4A2, MNX1, UBALD1, SLC25A10, GNA11, H2AX, EIF4G1, SCARF2, ARFGAP1, PLXNB2, HOXB9, BRD2, RANGAP1, GTF3C1, NHSL3, AKT1, SNRNP70, NFIC, GNB2, ZNF358, DUS1L,
HOXD11, PPDPF, KIF1C, ATF4, STK11, UPF1, ZNF629, NELFB, MYBBP1A, EPN1, TBC1D10B, TRIM28, INO80E, SH3GL1, KLF16, PRKACA, SMARCD2, TPRN, UBA1, MAST2, HOXD10, RPS2, PKD1P1, SH3GLB2, BAG6,
CANT1, CTDNEP1, BCOR, CIC, HOXC11, RAVER1, ZNF787, FOXF2, ZNF664, HOXA10, RAB1B, HES4, NCLN, TRAF7, AP3D1, SEC16A, ATP6V0C, CNOT12, MGAT4B, MAP2K2, SLC1A5, FKBP4, PRPF19, KDELR1, HMX1,
FOXD1, EPHB4, KHSRP, SSH3, ENTREP3, PTPA, SZRD1, ATAD3A, SBF1, MLLT1, GSK3A, NRARP, GOLGA2P7, ZDHHC8, SPEN, SACK1H, NFE2L1, KMT2B, DAZAP1, H1-10, POM121, UBQLN4, SLC27A4, GANAB, CCDC85C,
BCAR1, NECTIN2, LZTS2, CNOT3, STARD10, REXO1, TBX1, PTPRU, PTPN23, INF2, HDLBP, KMT2D, HNRNPAB, CSNK1D, DVL3, HDGF, TBC1D9B, CUEDC1, APH1A, TMEM201, MYO1C, GRINA, PRPF8, MEPCE, ATXN2L,
DDX54, PPP1R16A, SENP3, CASKIN2, ANAPC2, SLC7A1, PACSIN3, ZC3H7B, PKN3, NHERF2, EMD, SF3A1, LRP5, CAMSAP3, SYMPK, B4GALT2, ZNF628, TMEM184B, MYH14, ARHGAP39, SRRM2, PTMS, CDC42BPB, RBM42, PTPRF,
CHCHD10, ICMT, POLRMT, FASN, SREBF1, SUPT6H, ACTN4, KCTD15, SYDE1, FOXA1, HOXA5, LRRC59, NEURL4, DAPK3, SELENON, BCL9L, SOX12, CDKN2A, CPSF1, FKBP10, TMUB1, DYRK1B, CIZ1, RHOB, SAMD4B,
DAG1, GATA3, ULK1, NR2F6, MXD4, LRFN4, E2F1, ESRRA, CAPNS1, CLPTM1, HOXC13, TEAD3, PIEZO1, SIX5, NBL1, CORO1B, UBE2S, ZNF205, PLCD3, STC2, PES1, MYBL2, STUB1, CDC25A, ADCY6,
BLTP2, CBX4, TMEM132A, SDF4, HSF1, MACROD1, RECQL4, SAPCD2, INCENP, TICRR, LARP1, PGAP6, HOXA13, GCN1, STAU1, KLC2, SF1, RPS2P5, RAC3, CACNA1H, RAB5C, SORBS3, HSPB1, PELP1, MOGS
